Organism: Homo sapiens
Source: Harmonizome dataset TISSUES Text-mining Tissue Protein Expression Evidence Scores
Set type: tissue
Association: protein-tissue associations from automated text-mining of biomedical literature
Measurement: association by text-mining

Genes (54):
TAC1, TRPC7, TACR3, TACR1, KNG1, TACR2, ADRA1A, LTA4H, MME, B3GAT1, SP9, LTBP1, PTGDS, IMPA1, POU4F2, EDNRA, STX8, ACHE, MYRF, CLEC2A, WDR20, NPTXR, HRH3, NPY, NPS,
ADRA1B, ACKR5, OPN4, COMT, MIXL1, CALCA, NLE1, SARS1, CHAT, FBXO17, CHRM3, ACE, MYH11, PLA2G1B, GAL, ADRA1D, GUCY2C, NPR1, PAX3, SLC18A3, SLC1A3, DICER1, HRH1, HRH2, MLANA,
GLUL, PPY, MB, GHRL

Gene list: iris smooth muscle
